Set: Stage III Cutaneous Melanoma AJCC v6
Species: Homo sapiens
Database: Enrichr library DisGeNET
Set type: genes associated with a disease
Resource: https://www.disgenet.org

Genes (12):
BRAF, CD276, DNMT3A, DNMT3B, FOXP3, IFNG, MAP2K7, MGMT, MIR29C, MT-CO2, PTGS2, TYR
